transcription factor TFIID complex
Drosophila melanogaster, Gene Ontology annotations

A complex composed of TATA binding protein (TBP) and TBP associated factors (TAFs); the total mass is typically about 800 kDa. Most of the TAFs are conserved across species. In TATA-containing promoters for RNA polymerase II (Pol II), TFIID is believed to recognize at least two distinct elements, the TATA element and a downstream promoter element. TFIID is also involved in recognition of TATA-less Pol II promoters. Binding of TFIID to DNA is necessary but not sufficient for transcription initiation from most RNA polymerase II promoters.

Identifier: GO:0005669
Parent terms: is a RNA polymerase II transcription regulator complex; part of RNA polymerase II, holoenzyme
Aspect: cellular component
Evidence codes: IBA biological aspect of ancestor; IDA direct assay; IEA electronic annotation; IPI physical interaction; ISS sequence or structural similarity

Genes annotated directly (28):
- Taf12L (TBP-associated factor 30kD subunit alpha-2): part of, IEA; ISS PMID:10908585
- ear (ENL/AF9-related): part of, ISS PMID:10908585
- Taf10 (TBP-associated factor 10): part of, IDA PMID:10669741; IBA; ISS PMID:10908585
- Taf9 (TBP-associated factor 9): part of, IDA PMID:11438676; IPI with Taf4 PMID:16895980; IPI with Taf6 PMID:16895980; IDA PMID:7664336; 2 more
- Taf12 (TBP-associated factor 12): part of, IDA PMID:8276241; IEA; IBA; ISS PMID:10908585
- CG14930 (uncharacterized protein): part of, ISS PMID:39332828
- Taf8 (TBP-associated factor 8): part of, IDA PMID:11134347; IEA; ISS; IBA
- mia (meiosis I arrest): part of, IEA; IBA; ISS PMID:10908585
- Gas41 (Gas41): part of, ISS PMID:10908585
- Trf (TBP-related factor): part of, ISS PMID:10908585
- Taf4 (TBP-associated factor 4): part of, IPI with Taf6 PMID:16895980; IPI with Taf1 PMID:8327460; IEA; IBA; 1 more
- Trf2 (TATA box binding protein-related factor 2): part of, ISS PMID:10908585
- Taf2 (TBP-associated factor 2): part of, IPI with Taf1 PMID:7664336; IDA PMID:8178153; IEA; IBA; 1 more
- Saf6 (SAGA factor-like TAF6): part of, IEA; IBA
- caz (cabeza): part of, ISS PMID:10908585
- sa (spermatocyte arrest): part of, IEA; ISS; IBA
- Tbp (TATA binding protein): part of, IPI with Taf4 PMID:16895980; IPI with Taf6 PMID:16895980; ISS PMID:10908585
- Taf7 (TBP-associated factor 7): part of, IEA; IBA; ISS PMID:10908585
- Taf1 (TBP-associated factor 1): part of, IPI with Taf4 PMID:16895980; IPI with Taf6 PMID:16895980; IDA PMID:7664336; IEA; 2 more
- Taf13 (TBP-associated factor 13): part of, IBA; ISS PMID:10908585
- Taf3 (TBP-associated factor 3): part of, IDA PMID:11438666; IEA; IBA
- Taf10b (TBP-associated factor 10b): part of, IDA PMID:10669741; IBA; ISS PMID:10908585
- Taf6 (TBP-associated factor 6): part of, IPI with Taf4 PMID:16895980; IDA PMID:7664336; IEA; IBA; 1 more
- can (cannonball): part of, ISS PMID:10908585
- Taf5 (TBP-associated factor 5): part of, IPI with Taf4 PMID:16895980; IPI with Taf6 PMID:16895980; IDA PMID:7664336; IBA; 2 more
- TfIIA-L (Transcription factor IIA L): part of, IBA
- nht (no hitter): part of, IEA; ISS PMID:10908585
- Taf11 (TBP-associated factor 11): part of, IDA PMID:8276241; IEA; IBA; ISS PMID:10908585
